# DMTF1 (cyclin D binding myb like transcription factor 1)

Organism: Homo sapiens
Source: ChEA3 tissue library, urinary
Content: genes co-expressed with the factor in samples of this tissue

Co-expressed genes (300):
NKTR, BPTF, MON2, OGT, OGA, ZNF207, CEP95, ZNF655, NHLRC2, MGA, ARID2, HELZ, RBM39, WDR27, TAS2R30, FNBP4, ZNF780B, PCM1, ATG2B, SMG1, KRIT1, PHF20L1, KMT2C, PRP4K, ICE2,
NR2C1, ZNF782, TTC17, UBN2, AKAP9, DOP1A, CLK4, SHPRH, ATM, NAPB, KMT2A, ZNF248, ALG13, PCF11, ALMS1, CCDC14, PHF3, TAS2R15P, MYSM1, INTS6L, SUPT20H, PIK3C3, REV3L, HERC2P9, TAS2R13,
ZNF292, TUT4, GPATCH2L, RBM5, PIAS1, MLH3, DICER1, ZDHHC17, ZNF594, ZMYM2, SECISBP2, SCAF11, ZNF33A, ZNF84, PIAS2, MLLT10, SENP6, RUFY2, KANSL1, ZNF407, TAS2R19, SLF2, NPHP3, CHD2, NAA16,
ZNF559, RBM41, TAS2R64P, MRTFB, TUBE1, CHD6, MED23, RAB11FIP1P1, AHI1, ZFYVE16, PHIP, REV1, ATF7IP, CPLANE1, THADA, SREK1, ATRX, KIAA0753, MBD5, VPS8, USP34, HP1BP3, GPR22, CHD9, PTAR1,
BTAF1, POGZ, SMC5, NAIP, ATG14, ZNF37BP, ZBTB40, OMG, ZNF776, DDX18P1, RAD51B, NIP7P3, ZNF708, PCNX4, MKLN1, NF1, PCNX1, MCM9, CENPC, CEP290, ZNF767P, BIRC6, N4BP2L2, LATS1, TSC1,
LRRC37A2, RICTOR, CCNT2, TENT2, ZFC3H1, USP45, VPS13B, NPAT, SMCHD1, CNTRL, PRPF39, RP11-474L11.5, USP15, CEP83, RALGAPA1, TET2, CREBZF, RP11-437B10.1, ZBTB37, ZNF451, SPICE1, DPY19L3, THOC1, BRD7P4, RP11-75A9.3,
SMG1P3, SETX, CEP295, SMAD4, HACE1, UBR2, BAZ2B, ZNF641, PROX2, ZNF621, ZC3H11A, ABI2, CLDN20, ERCC6L2, TNPO1P1, ZKSCAN8, ANKRD36B, AQR, SOS1, PIKFYVE, SPDYE16, NPIPB4, AKAP11, SETD2, CLASP2,
HNRNPH1, CEP350, RBM26, CAPRIN2, RAPGEF6, ANAPC4, ZKSCAN1, SNX13, TOGARAM1, MTCO1P19, SETD5, TAS2R43, ZNF417, MARK3, ZNF107, RP11-477E3.2, PBRM1, MYCBP2, SPG11, AC002543.2, RC3H1, CCDC66, ANGEL2, RP11-177N22.2, UBR1,
PARP6, ZNF75D, RP11-420K10.1, OFD1, ZDHHC21, MAK, RP11-274B21.1, ZNF514, C6orf163, AC007000.10, UHRF2, ZNF224, FBXL4, GS1-124K5.2, ATAD2B, ZNF587B, BRD10, BRWD3, ASH1L, ZFP14, ZNF507, KDM5A, BNIP3P42, JMJD1C, PNISR,
RP11-123N4.4, TASOR, PHYKPL, ZNF81, CEP162, PARP8, TNKS, RP11-288K12.1, PDS5B, ZNF736, TAS2R20, ZC3H14, CEP192, BLTP1, S100PBP, ARID1B, MBTD1, VPS13A, INTS6, HNRNPRP1, TRIP11, ANKRD10, PRH2, CARD8, ZNF721,
RPL7P49, RIF1, RALGAPA1P1, TBCK, RELCH, CRLF3, YLPM1, ABCA5, AHSA2P, TRAF5, RP11-578F21.1, RP11-491H9.3, AP004289.2, MARCHF6, ANKRD36, TAS2R63P, SPDYE10, RP11-484D2.3, RP1-37M3.8, TAS2R31, ZNF266, INSYN2A, LINS1, NEMF, TAS2R46,
TNRC6B, SF3B1, CENATAC, CCT6A3P, RSRP1, AFDN, NCOR1, ZNF546, RESF1, ZNF510, KLC1, GPCPD1, ATR, MMS22L, RABGAP1, ANKRD36C, WASH5P, PIGFP2, RP4-814D15.1, BRAF, YTHDC2, RP11-526D8.11, KMT2E, ZFYVE26, EP400P1
